Organism: Homo sapiens
Source: GTRD 20.06 (part 6 of 7)
Method: at least one ChIP-seq meta-cluster of the factor in the promoter, -1000 to +100 bp from the transcription start site

Bound genes, continued:
PAPSS1, PAQR3, PAQR4, PAQR5, PAQR5-DT, PAQR6, PAQR7, PAQR8, PARAIL, PARD3B, PARD6A, PARD6B, PARD6G, PARG, PARK7, PARL, PARN, PARP1, PARP10, PARP12, PARP15, PARP16, PARP2, PARP3, PARP4,
PARP6, PARP8, PARP9, PARPBP, PARVA, PARVB, PARVG, PASK, PATE3, PATE4, PATL1, PATL2, PAWRP1, PAX2, PAX3, PAX4, PAX5, PAX6, PAX7, PAX8-AS1, PAX9, PAXBP1, PAXIP1, PAXIP1-DT, PBK,
PBRM1, PBX1, PBX1-AS1, PBX2, PBX3, PBX4, PC, PCAT19, PCAT7, PCBD2, PCBP1-AS1, PCBP2, PCBP3, PCBP4, PCCA, PCCB, PCDH1, PCDH12, PCDH15, PCDH17, PCDH7, PCDH9, PCDH9-AS2, PCDHA11, PCDHA5,
PCDHAC1, PCDHAC2, PCDHB10, PCDHB13, PCDHB15, PCDHB16, PCDHB18P, PCDHB6, PCDHB8, PCDHB9, PCDHGA2, PCDHGA7, PCDHGA8, PCDHGB5, PCDHGC3, PCED1A, PCED1B, PCF11, PCGF1, PCGF3, PCGF3-AS1, PCGF5, PCID2, PCIF1, PCK1,
PCLAF, PCM1, PCMT1, PCMTD1, PCMTD2, PCNA, PCNP, PCNT, PCNX1, PCNX2, PCNX3, PCNX4, PCNX4-DT, PCOLCE, PCOLCE-AS1, PCOLCE2, PCP2, PCSK1, PCSK2, PCSK5, PCSK6, PCSK7, PCTP, PCYOX1, PCYT1A,
PCYT1B-AS1, PDAP1, PDC-AS1, PDCD10, PDCD11, PDCD2, PDCD2L, PDCD5, PDCD6, PDCD6IP, PDCD7, PDCL2, PDE11A, PDE1B, PDE2A, PDE2A-AS1, PDE3A, PDE4A, PDE4B, PDE4C, PDE4D, PDE4D-AS1, PDE4DIP, PDE4DIPP6, PDE6B,
PDE6C, PDE6D, PDE6G, PDE7A, PDE7B, PDE7B-AS1, PDE8A, PDE9A, PDE9A-AS1, PDF, PDGFA, PDGFA-DT, PDGFB, PDGFD, PDGFRA, PDGFRB, PDGFRL, PDHB, PDHX, PDIA3, PDIA4, PDIA5, PDIA6, PDIK1L, PDK1,
PDK2, PDK3, PDK4, PDLIM2, PDLIM3, PDLIM5, PDLIM7, PDP2, PDPK1, PDPN, PDS5A, PDS5B, PDSS1, PDSS2, PDX1, PDXDC1, PDXK, PDXP-DT, PDZD2, PDZD4, PDZD7, PDZD8, PDZD9, PDZK1, PDZK1IP1,
PDZRN3, PEAK1, PEAR1, PEBP4, PECAM1, PECR, PEDS1, PEDS1-UBE2V1, PEF1, PEG10, PELATON, PELI1, PELI2, PELI3, PELO-AS1, PELP1, PELP1-DT, PEMT, PEPD, PER1, PER2, PER3, PERP, PES1, PEX1,
PEX10, PEX11A, PEX11B, PEX11G, PEX12, PEX13, PEX14, PEX19, PEX2, PEX26, PEX3, PEX5, PEX5L, PF4, PFAS, PFDN1, PFDN4, PFKFB2, PFKFB3, PFKFB3-AS1, PFKFB4, PFKL, PFKM, PFKP, PFN2,
PFN4, PFN5P, PGAM1P11, PGAM1P5, PGAM5, PGAP1, PGAP2, PGAP3, PGAP4, PGAP6, PGBD1, PGBD2, PGBD4, PGBD5, PGCKA1, PGD, PGF, PGGT1B, PGK1, PGLS, PGLS-DT, PGM1, PGM2, PGM2L1, PGM3,
PGM5, PGM5P2, PGP, PGPEP1, PGR, PGRMC2, PGS1, PHACTR1, PHACTR2, PHACTR3, PHACTR4, PHAF1, PHAX, PHB1, PHC2, PHC3, PHF1, PHF12, PHF13, PHF14, PHF19, PHF2, PHF20, PHF20L1, PHF21A,
PHF21B, PHF23, PHF24, PHF3, PHF8, PHGDH, PHGR1, PHIP, PHKB, PHKG1, PHKG2, PHLDB1, PHLDB2, PHLDB3, PHLPP1, PHOSPHO1, PHOSPHO2, PHPT1, PHRF1, PHTF1, PHTF2, PHYH, PHYHD1, PHYHIP, PHYHIPL,
PHYKPL, PI16, PI4K2A, PI4KA, PIAS1, PIAS3, PIAS4, PIBF1, PICALM, PICK1, PIDD1, PIERCE1, PIERCE2, PIEZO1, PIEZO1-AS1, PIEZO2, PIGA, PIGC, PIGF, PIGG, PIGL, PIGN, PIGO, PIGO-AS1, PIGP,
PIGQ, PIGR, PIGS, PIGT, PIGU, PIGV, PIGW, PIGZ, PIH1D1, PIH1D2, PIK3AP1, PIK3C2A, PIK3C2B, PIK3C3, PIK3CA, PIK3CA-DT, PIK3CB, PIK3CD, PIK3IP1, PIK3R1, PIK3R3, PIK3R4, PIK3R5, PIK3R5-DT, PILRA,
PIM1, PIM2, PIMREG, PIN1, PIN1-DT, PINK1, PINX1, PIP4K2A, PIP4K2B, PIP4P1, PIP4P2, PIP5K1A, PIP5K1B, PIP5K1C, PIP5KL1, PIPOX, PIR, PIRAT1, PISD, PITHD1, PITPNA-AS1, PITPNB, PITPNC1, PITPNM1, PITPNM2,
PITPNM3, PITRM1, PITX1, PITX1-AS1, PITX2, PITX3, PIWIL1, PIWIL4, PIWIL4-AS1, PJA1, PJA2, PJVK, PKD1, PKD1L2, PKD1P6, PKD2, PKD2L2, PKDCC, PKHD1L1, PKIB, PKIG, PKM, PKMP3, PKMYT1, PKN1,
PKN2, PKN2-AS1, PKNOX1, PKNOX2, PKNOX2-DT, PKP4, PLA1A, PLA2G10P1, PLA2G12A, PLA2G4B, PLA2G4C, PLA2G4D, PLA2G4E-AS1, PLA2G6, PLA2G7, PLAA, PLAAT3, PLAC1, PLAC8, PLAC9, PLAC9P1, PLAG1, PLAGL1, PLAGL2, PLAU,
PLAUR, PLB1, PLBD1, PLBD1-AS1, PLBD2, PLCB2, PLCB3, PLCB4, PLCD1, PLCD3, PLCD4, PLCG1, PLCH1, PLCH2, PLCL2, PLCXD1, PLCXD2, PLCXD3, PLCZ1, PLD1, PLD2, PLD3, PLD4, PLD5, PLEC,
PLEK, PLEK2, PLEKHA1, PLEKHA3, PLEKHA4, PLEKHA5, PLEKHA6, PLEKHA7, PLEKHA8, PLEKHA8P1, PLEKHB1, PLEKHB2, PLEKHF1, PLEKHF2, PLEKHG2, PLEKHG3, PLEKHG4, PLEKHG4B, PLEKHG5, PLEKHG6, PLEKHH1, PLEKHH2, PLEKHH3, PLEKHM1, PLEKHM3,
PLEKHN1, PLEKHO1, PLEKHO2, PLIN2, PLIN3, PLIN5, PLK1, PLK2, PLK3, PLK4, PLLP, PLOD1, PLOD2, PLOD3, PLPBP, PLPP3, PLPP4, PLPP6, PLPPR2, PLPPR3, PLPPR4, PLPPR5, PLS3, PLSCR1, PLSCR2,
PLSCR3, PLSCR4, PLSCR4P1, PLTP, PLXDC1, PLXDC2, PLXNA2, PLXNA4, PLXNA4-AS2, PLXNB1, PLXNB3, PLXNC1, PLXND1, PMAIP1, PMEL, PMFBP1, PML, PMM1, PMP22, PMPCA, PMS1, PMS2, PMS2CL, PMS2P3, PMS2P4,
PNCK, PNKD, PNKP, PNLDC1, PNMA2, PNMT, PNN, PNO1, PNP, PNPLA2, PNPLA3, PNPLA4, PNPLA5, PNPLA6, PNPLA7, PNPLA8, PNPT1, PNRC1, PNRC1-DT, PNRC2, POC1A, POC1B-GALNT4, POC5, PODNL1, PODXL,
POFUT1, POFUT2, POFUT3, POFUT4, POGK, POGLUT2, POGLUT3, POGZ, POLA1, POLA2, POLB, POLD1, POLD2, POLD3, POLD4, POLDIP3, POLE, POLE2, POLE3, POLE4, POLG, POLG-DT, POLG2, POLH, POLK,
POLL, POLM, POLN, POLR1A, POLR1B, POLR1C, POLR1E, POLR1F, POLR1G, POLR1H, POLR2B, POLR2C, POLR2D, POLR2E, POLR2F, POLR2F-AS1, POLR2G, POLR2I, POLR2J3-UPK3BL2, POLR2K, POLR2L, POLR2M, POLR3A, POLR3D, POLR3E,
POLR3F, POLR3G, POLR3GL, POLR3K, POLRMTP1, POM121, POM121C, POM121L2, POMGNT1, POMP, POMT1, POMT2, PON2, POP1, POP4, POP5, POP7, POPDC1, POPDC1-AS1, POR, PORCN, POT1, POU2AF1, POU2AF3, POU2F1,
POU2F2, POU2F3, POU3F2, POU6F1, POU6F2, POU6F2-AS1, PPA1, PPA2, PPAN, PPAN-P2RY11, PPARA, PPARD, PPARGC1B, PPAT, PPCDC, PPCS, PPDPF, PPEF1, PPFIA1, PPFIA2, PPFIA2-AS2, PPFIA3, PPFIA4, PPFIBP1, PPFIBP2,
PPHLN1, PPIA, PPIAP37, PPIAP44, PPIAP93, PPIB, PPIC, PPID, PPIE, PPIEL, PPIF, PPIG, PPIH, PPIL2, PPIL3, PPIL4, PPIL6, PPIP5K2, PPL, PPM1A, PPM1B, PPM1D, PPM1E, PPM1F, PPM1G,
PPM1H, PPM1K, PPM1L, PPM1M, PPM1N, PPME1, PPOX, PPP1CA, PPP1CB, PPP1CC, PPP1R10, PPP1R11, PPP1R12A, PPP1R12B, PPP1R12C, PPP1R13L, PPP1R14A, PPP1R14B, PPP1R14B-AS1, PPP1R15A, PPP1R16A, PPP1R17, PPP1R18, PPP1R2, PPP1R21,
PPP1R26, PPP1R26-AS1, PPP1R27, PPP1R37, PPP1R3B, PPP1R3C, PPP1R3E, PPP1R3F, PPP1R3G, PPP1R42, PPP1R7, PPP1R8, PPP1R9A, PPP2CA, PPP2CB, PPP2R1A, PPP2R1B, PPP2R2B, PPP2R2C, PPP2R3A, PPP2R3B, PPP2R3C, PPP2R5A, PPP2R5B, PPP2R5C,
PPP2R5D, PPP2R5E, PPP3CA, PPP3CA-DT, PPP3CB-AS1, PPP3CC, PPP3R1, PPP4C, PPP4R1, PPP4R2, PPP4R3A, PPP4R4, PPP5C, PPP5D1P, PPP6R1, PPP6R2, PPP6R3, PPRC1, PPT1, PPT2, PPT2-EGFL8, PPTC7, PPWD1, PRAC1, PRAC2,
PRADC1, PRAG1, PRAM1, PRAME, PRAME-AS, PRAMEF31P, PRANCR, PRAP1, PRC1, PRC1-AS1, PRCC, PRCD, PRCP, PRDM1, PRDM10, PRDM10-DT, PRDM11, PRDM12, PRDM15, PRDM16, PRDM16-DT, PRDM2, PRDM4, PRDM5, PRDM6-AS1,
PRDM8, PRDM9, PRDX1, PRDX2, PRDX3, PRDX4, PRDX5, PRDX6, PREB, PRECSIT, PRELID1, PRELID2, PRELID3A, PRELID3BP5, PREP, PREP-AS1, PREPL, PREX1, PRF1, PRH1, PRH1-PRR4, PRICKLE1, PRICKLE2-AS3, PRICKLE3, PRIM1,
PRIM2, PRIMPOL, PRKAA1, PRKAB1, PRKAB1-AS1, PRKACA, PRKAG2, PRKAG3, PRKAR1A, PRKAR1B, PRKAR1B-AS1, PRKAR1B-AS2, PRKCA, PRKCB, PRKCD, PRKCE, PRKCI, PRKCQ-AS1, PRKCSH, PRKCZ, PRKD1, PRKD3, PRKD3-DT, PRKDC, PRKG1,
PRKG1-AS1, PRKG2, PRKG2-AS1, PRKN, PRKRA, PRKRIP1, PRLR, PRMT1, PRMT2, PRMT2IP, PRMT3, PRMT6, PRMT7, PRMT9, PROB1, PROC, PROCA1, PROCR, PROK1, PROKR1, PROM2, PROP1, PRORP, PRORSD1P, PROS1,
PROSER1, PROSER2, PROSER2-AS1, PROSER3, PROX1, PROX1-AS1, PRP4K, PRPF19, PRPF31, PRPF38A, PRPF38B, PRPF39-DT, PRPF4, PRPF40A, PRPF40B, PRPF6, PRPF8, PRPH, PRPS1, PRPS2, PRPSAP1, PRPSAP2, PRR11, PRR12, PRR14,
PRR14L, PRR15, PRR16, PRR19, PRR23A, PRR25, PRR29, PRR3, PRR36, PRR4, PRR5, PRR5-ARHGAP8, PRR5L, PRR7, PRRC2A, PRRC2B, PRRC2C, PRRG2, PRRT1, PRRT2, PRRT3-AS1, PRRT4, PRRX1, PRSS1, PRSS12,
PRSS16, PRSS2, PRSS21, PRSS22, PRSS29P, PRSS33, PRSS48, PRSS54, PRSS57, PRTG, PRUNE1, PRUNE2, PRXL2A, PRXL2AP1, PRXL2C, PSAP, PSAT1, PSCA, PSD, PSD2, PSD2-AS1, PSD3, PSD4, PSEN1, PSEN2,
PSG4, PSG6, PSG9, PSIP1, PSKH2, PSMA1, PSMA2, PSMA2P3, PSMA3-AS1, PSMA4, PSMA5, PSMB1, PSMB10, PSMB11, PSMB3, PSMB3P2, PSMB4, PSMB5, PSMB7, PSMB8, PSMB8-AS1, PSMB9, PSMC2, PSMC2P1, PSMC3IP,
PSMC4, PSMD1, PSMD11, PSMD12, PSMD12P1, PSMD13, PSMD14, PSMD14-DT, PSMD2, PSMD3, PSMD4, PSMD6, PSMD7, PSMD7-DT, PSMD8, PSMD9, PSME2, PSME3, PSME3IP1, PSMF1, PSMG1, PSMG2, PSMG4, PSORS1C1, PSPH,
PSRC1, PSTK, PSTPIP1, PSTPIP2, PTAFR, PTBP1, PTBP2, PTBP3, PTCD1, PTCD2, PTCD3, PTCH1, PTCH2, PTCHD1, PTCHD4, PTDSS1, PTDSS2, PTEN, PTER, PTGER1, PTGER3, PTGER4, PTGES2, PTGES2-DT, PTGES3L,
PTGES3L-AARSD1, PTGFRN, PTGIR, PTGIS, PTGR1, PTGR2, PTGR3, PTGS1, PTGS2, PTH1R, PTHLH, PTK2, PTK2B, PTK7, PTMA, PTMS, PTN, PTOV1, PTP4A1, PTP4A2, PTPA, PTPDC1, PTPMT1, PTPN1, PTPN11,
PTPN12, PTPN13, PTPN14, PTPN18, PTPN2, PTPN21, PTPN22, PTPN23, PTPN3, PTPN4, PTPN5, PTPN7, PTPN9, PTPRA, PTPRB, PTPRD, PTPRD-AS1, PTPRD-DT, PTPRE, PTPRF, PTPRG, PTPRH, PTPRJ, PTPRM, PTPRN,
PTPRN2, PTPRO, PTPRQ, PTPRR, PTPRS, PTPRU, PTRH1, PTRH2, PTRHD1, PTS, PTTG1IP, PUF60, PUM1, PUM2, PUM3, PURA, PURB, PURG, PUS10, PUS7, PUS7L, PVR, PVT1, PWP1, PWWP2A,
PWWP3A, PXDN, PXDNL, PXMP2, PXN, PXN-AS1, PXYLP1, PYCARD, PYCARD-AS1, PYCR1, PYCR2, PYCR3, PYDC1, PYGL, PYGM, PYGO2, PYM1, PYROXD1, PYROXD2, PYURF, QDPR, QKI, QPCTL, QRICH1, QRSL1,
QSER1, QSOX1, QTMAN, QTRT1, QTRT2, R3HCC1, R3HDM1, R3HDM2, R3HDM2-DT, R3HDM4, RAB10, RAB11A, RAB11B-AS1, RAB11FIP1, RAB11FIP2, RAB11FIP3, RAB11FIP4, RAB11FIP5, RAB12, RAB13, RAB14, RAB15, RAB17, RAB17-DT, RAB18,
RAB19, RAB1A, RAB1B, RAB21, RAB22A, RAB23, RAB24, RAB25, RAB26, RAB27A, RAB27B, RAB28, RAB29, RAB2A, RAB30, RAB30-DT, RAB31, RAB33A, RAB33B, RAB35, RAB35-AS1, RAB36, RAB39B, RAB3B, RAB3D,
RAB3GAP2, RAB3IL1, RAB3IP, RAB3IP-DT, RAB40A, RAB40B, RAB40C, RAB41, RAB44, RAB4A, RAB4A-AS1, RAB5A, RAB5C, RAB5IF, RAB6A, RAB6B, RAB8A, RAB8B, RAB9B, RABAC1, RABEP1, RABEP2, RABGAP1, RABGAP1L, RABGAP1L-DT,
RABGEF1, RABGEF1P1, RABGGTA, RABGGTB, RABIF, RABL2B, RABL6, RAC1, RAC3, RACK1, RAD1, RAD17, RAD18, RAD21L1, RAD23A, RAD23B, RAD50, RAD51AP1, RAD51AP2, RAD51C, RAD51D, RAD52, RAD54B, RAD54L, RAD9A,
RAD9B, RADIL, RAE1, RAET1G, RAET1L, RAF1, RAG1, RAG2, RAI1, RAI14, RALA, RALB, RALBP1, RALBP1P1, RALGAPA1, RALGAPA2, RALGAPB, RALGDS, RALGPS1, RALYL, RAMAC, RAN, RANBP1, RANBP10, RANBP2,
RANBP3, RANBP3-DT, RANBP6, RANBP9, RANGAP1, RANGRF, RAP1A, RAP1B, RAP1GAP, RAP1GAP2, RAP1GDS1, RAP2C, RAP2C-AS1, RAPGEF1, RAPGEF2, RAPGEF3, RAPGEF4, RAPGEF6, RAPGEFL1, RAPH1, RARA, RARB, RARG, RARRES2, RARS1,
RARS2, RASA1, RASA2, RASAL1, RASAL2, RASAL2-AS1, RASD1, RASGEF1A, RASGEF1B, RASGEF1C, RASGRF1, RASGRP1, RASGRP3, RASIP1, RASL10B, RASL11A, RASSF1, RASSF2, RASSF3, RASSF4, RASSF5, RASSF6, RASSF7, RASSF8, RASSF8-AS1,
RAVER1, RAVER2, RAX, RB1, RB1-DT, RB1CC1, RBAK, RBAK-RBAKDN, RBBP4, RBBP5, RBBP7, RBBP8, RBBP9, RBCK1, RBFA, RBFOX1, RBFOX3, RBIS, RBKS, RBL1, RBL2, RBM12, RBM12B, RBM12B-DT, RBM14,
RBM14-RBM4, RBM15, RBM15-AS1, RBM17, RBM19, RBM20, RBM22, RBM23, RBM24, RBM25, RBM26, RBM26-AS1, RBM27, RBM27-POU4F3, RBM28, RBM3, RBM33, RBM34, RBM39, RBM4, RBM42, RBM43, RBM44, RBM45, RBM46,
RBM46-AS1, RBM47, RBM48, RBM4B, RBM5, RBM6, RBM7, RBM8A, RBMS1, RBMS3, RBMS3-AS2, RBMX, RBMX2, RBMXL1, RBP1, RBP3, RBPJ, RBPJL, RBPMS, RBSN, RC3H1, RC3H1-DT, RC3H2, RCAN1, RCAN2,
RCAN2-DT, RCAN3, RCBTB1, RCBTB2, RCC1, RCC1L, RCC2, RCC2-AS1, RCCD1, RCE1, RCHY1, RCL1, RCN2, RCN3, RCOR3, RCSD1, RCVRN, RD3, RD3L, RDH10, RDH10-AS1, RDH11, RDH13, RDH14, RDM1,
RDM1P5, REC114, REC8, RECQL, RECQL4, RECQL5, REDIC1, REEP3, REEP5, REL, REL-DT, RELA, RELB, RELCH, RELN, RELT, RENBP, REPIN1, REPIN1-AS1, REPS1, RER1, RERE, RESF1, RESP18, REST,
RETN, RETREG1, RETREG2, RETREG3, REV1, REV3L, REX1BD, REXO1, REXO2, REXO4, RF02164, RFC1, RFC2, RFC3, RFC4, RFC5, RFESD, RFFL, RFK, RFKP2, RFKP6, RFNG, RFPL3S, RFWD3, RFX1,
RFX2, RFX3, RFX4, RFX5, RFX6, RFX7, RFXANK, RGCC, RGL1, RGL2, RGMB, RGS10, RGS12, RGS13, RGS14, RGS16, RGS2, RGS20, RGS22, RGS3, RGS5, RGS6, RGS7, RGS8, RGS9,
RGS9BP, RGSL1, RHBDD1, RHBDD2, RHBDD3, RHBDF1, RHBDL1, RHBDL2, RHCE, RHEB, RHEBL1, RHEX, RHNO1, RHOA, RHOB, RHOBTB1, RHOBTB2, RHOBTB2-AS1, RHOBTB3, RHOC, RHOF, RHOH, RHOJ, RHOQ, RHOT1,
RHOT2, RHOXF1-AS1, RHOXF1P1, RHPN1-AS1, RHPN2, RIBC2, RIC1, RIC3, RIC3-DT, RIC8B, RICTOR, RIDA, RIF1, RILPL1, RIMKLB, RIMOC1, RIMS1, RIN3, RING1, RINL, RINT1, RIOK1, RIOK3, RIOX2, RIPK1,
RIPK2, RIPK3, RIPOR1, RIPOR2, RIPOR3, RIPPLY2, RIPPLY3, RITA1, RLBP1, RLF, RLIG1, RLIM, RMC1, RMDN1, RMDN2, RMDN3, RMI1, RMI2, RMND1, RMND5B, RMP24, RMST, RN7SK, RN7SKP112, RN7SKP114,
RN7SKP119, RN7SKP130, RN7SKP140, RN7SKP143, RN7SKP148, RN7SKP152, RN7SKP153, RN7SKP154, RN7SKP157, RN7SKP160, RN7SKP167, RN7SKP171, RN7SKP175, RN7SKP186, RN7SKP196, RN7SKP2, RN7SKP205, RN7SKP210, RN7SKP213, RN7SKP226, RN7SKP232, RN7SKP239, RN7SKP241, RN7SKP259, RN7SKP26,
RN7SKP286, RN7SKP293, RN7SKP297, RN7SKP3, RN7SKP30, RN7SKP40, RN7SKP50, RN7SKP72, RN7SKP83, RN7SKP91, RN7SKP92, RN7SKP94, RN7SL1, RN7SL108P, RN7SL116P, RN7SL127P, RN7SL160P, RN7SL178P, RN7SL187P, RN7SL18P, RN7SL2, RN7SL204P, RN7SL216P, RN7SL221P, RN7SL252P,
RN7SL259P, RN7SL263P, RN7SL26P, RN7SL284P, RN7SL299P, RN7SL304P, RN7SL30P, RN7SL320P, RN7SL326P, RN7SL328P, RN7SL346P, RN7SL388P, RN7SL392P, RN7SL423P, RN7SL444P, RN7SL456P, RN7SL45P, RN7SL471P, RN7SL472P, RN7SL483P, RN7SL48P, RN7SL491P, RN7SL498P, RN7SL521P, RN7SL523P,
RN7SL525P, RN7SL538P, RN7SL541P, RN7SL547P, RN7SL553P, RN7SL568P, RN7SL569P, RN7SL605P, RN7SL625P, RN7SL62P, RN7SL663P, RN7SL668P, RN7SL66P, RN7SL672P, RN7SL675P, RN7SL688P, RN7SL697P, RN7SL698P, RN7SL713P, RN7SL72P, RN7SL735P, RN7SL736P, RN7SL76P, RN7SL771P, RN7SL784P,
RN7SL791P, RN7SL79P, RN7SL804P, RN7SL812P, RN7SL820P, RN7SL824P, RN7SL832P, RN7SL843P, RN7SL93P, RN7SL97P, RNA5SP101, RNA5SP122, RNA5SP131, RNA5SP146, RNA5SP152, RNA5SP155, RNA5SP160, RNA5SP174, RNA5SP181, RNA5SP185, RNA5SP19, RNA5SP190, RNA5SP195, RNA5SP203, RNA5SP242,
RNA5SP243, RNA5SP255, RNA5SP257, RNA5SP268, RNA5SP273, RNA5SP276, RNA5SP283, RNA5SP286, RNA5SP296, RNA5SP301, RNA5SP304, RNA5SP311, RNA5SP317, RNA5SP320, RNA5SP324, RNA5SP334, RNA5SP368, RNA5SP373, RNA5SP38, RNA5SP402, RNA5SP404, RNA5SP408, RNA5SP409, RNA5SP434, RNA5SP455,
RNA5SP463, RNA5SP470, RNA5SP471, RNA5SP482, RNA5SP495, RNA5SP507, RNA5SP515, RNA5SP532, RNA5SP60, RNA5SP88, RNA5SP89, RNA5SP96, RNASE11, RNASE4, RNASEH1, RNASEH1-DT, RNASEH2A, RNASEH2B, RNASEH2C, RNASEK, RNASEK-C17orf49, RNASET2, RND1, RND2, RND3,
RNF10, RNF11, RNF111, RNF113A, RNF121, RNF123, RNF126, RNF13, RNF130, RNF135, RNF138, RNF139, RNF139-DT, RNF14, RNF141, RNF144A, RNF144B, RNF145, RNF146, RNF149, RNF150, RNF157, RNF166, RNF167, RNF168,
RNF17, RNF170, RNF175, RNF181, RNF182, RNF185, RNF187, RNF19A, RNF19B, RNF2, RNF20, RNF207, RNF213, RNF213-AS1, RNF214, RNF215, RNF216, RNF216P1, RNF217, RNF217-AS1, RNF220, RNF223, RNF25, RNF31, RNF32,
RNF32-DT, RNF34, RNF38, RNF4, RNF40, RNF41, RNF43, RNF6, RNF7, RNF8, RNFT1, RNFT1-DT, RNFT2, RNGTT, RNH1, RNLS, RNMT, RNPC3-DT, RNPEP, RNPEPL1, RNPS1, RNU1-104P, RNU1-108P, RNU1-114P, RNU1-125P,
RNU1-132P, RNU1-155P, RNU1-17P, RNU1-38P, RNU1-72P, RNU11, RNU2-63P, RNU4-12P, RNU4-13P, RNU4-15P, RNU4-2, RNU4-60P, RNU4-68P, RNU4-74P, RNU4-82P, RNU4ATAC, RNU5A-4P, RNU5E-6P, RNU5F-1, RNU5F-2P, RNU5F-8P, RNU6-1, RNU6-1015P, RNU6-1053P, RNU6-1079P,
RNU6-110P, RNU6-1115P, RNU6-111P, RNU6-1170P, RNU6-117P, RNU6-1196P, RNU6-1214P, RNU6-1216P, RNU6-1225P, RNU6-1236P, RNU6-1251P, RNU6-1277P, RNU6-1309P, RNU6-1311P, RNU6-1327P, RNU6-142P, RNU6-148P, RNU6-160P, RNU6-163P, RNU6-169P, RNU6-176P, RNU6-2, RNU6-225P, RNU6-246P, RNU6-247P,
RNU6-260P, RNU6-274P, RNU6-275P, RNU6-285P, RNU6-327P, RNU6-340P, RNU6-369P, RNU6-396P, RNU6-409P, RNU6-40P, RNU6-418P, RNU6-433P, RNU6-434P, RNU6-45P, RNU6-502P, RNU6-513P, RNU6-528P, RNU6-53P, RNU6-597P, RNU6-605P, RNU6-608P, RNU6-615P, RNU6-634P, RNU6-644P, RNU6-718P,
RNU6-752P, RNU6-764P, RNU6-777P, RNU6-786P, RNU6-797P, RNU6-805P, RNU6-824P, RNU6-82P, RNU6-833P, RNU6-83P, RNU6-853P, RNU6-855P, RNU6-859P, RNU6-862P, RNU6-882P, RNU6-883P, RNU6-884P, RNU6-9, RNU6-92P, RNU6-936P, RNU6-94P, RNU6-951P, RNU6-985P, RNU6-993P, RNU6-996P,
RNU6ATAC, RNU6ATAC12P, RNU6ATAC29P, RNU7-124P, RNU7-138P, RNU7-13P, RNU7-160P, RNU7-169P, RNU7-194P, RNU7-27P, RNU7-4P, RNU7-54P, RNU7-57P, RNU7-71P, RNU7-99P, RNVU1-2, RNVU1-21, RNVU1-3, RNVU1-4, RNY1, RNY1P14, RNY1P9, RNY3P15, RNY4, RNY4P17,
RO60, ROBO2, ROBO3, ROCK1P1, ROGDI, ROPN1L, ROR2, RORA-AS1, RORB, RORC, ROSSALIND, RP9P, RPA1, RPA2, RPA3, RPAIN, RPAP2, RPEL1, RPF2, RPGR, RPGRIP1, RPGRIP1L, RPH3A, RPH3AL, RPIA,
RPL10, RPL10A, RPL10AP11, RPL11, RPL12, RPL12P12, RPL13, RPL13AP, RPL13P12, RPL13P5, RPL14, RPL15, RPL15P11, RPL15P13, RPL17, RPL17-C18orf32, RPL17P31, RPL17P39, RPL18, RPL18A, RPL18AP4, RPL21, RPL21P25, RPL21P47, RPL21P52,
RPL21P53, RPL21P76, RPL22, RPL22L1, RPL23, RPL23AP27, RPL23AP5, RPL23AP61, RPL23AP75, RPL23AP79, RPL23AP82, RPL23AP92, RPL23P2, RPL24, RPL24P5, RPL26, RPL26L1, RPL26P27, RPL26P28, RPL26P29, RPL26P4, RPL26P8, RPL27, RPL27A, RPL27AP6,
RPL27P10, RPL27P12, RPL27P2, RPL29, RPL3, RPL30P9, RPL31P21, RPL31P29, RPL31P46, RPL31P54, RPL31P63, RPL31P7, RPL32, RPL32P27, RPL34, RPL34-DT, RPL34P16, RPL34P3, RPL34P35, RPL34P7, RPL35A, RPL35P5, RPL36, RPL36A, RPL36A-HNRNPH2,
RPL36AL, RPL36AP21, RPL36AP27, RPL36AP41, RPL36AP48, RPL36P6, RPL37, RPL37A, RPL37A-DT, RPL37P14, RPL37P25, RPL37P9, RPL38, RPL39, RPL3P9, RPL4, RPL41, RPL5, RPL5P22, RPL6, RPL6P11, RPL6P17, RPL7, RPL7A, RPL7AP17,
RPL7AP4, RPL7AP70, RPL7AP78, RPL7L1, RPL7P11, RPL7P12, RPL7P17, RPL7P27, RPL7P3, RPL9, RPL9P18, RPL9P32, RPLP0, RPLP0P10, RPLP0P12, RPLP0P2, RPLP1, RPLP1P13, RPLP2P4, RPN1, RPN2, RPP21, RPP25L, RPP38, RPP38-DT,
RPP40, RPPH1, RPRD1A, RPRD1B, RPRD2, RPRM, RPS10, RPS10-NUDT3, RPS10P5, RPS11, RPS11P5, RPS12, RPS12P28, RPS12P31, RPS13, RPS13P4, RPS13P7, RPS13P8, RPS14, RPS15, RPS15A, RPS15AP19, RPS15AP29, RPS15P1, RPS15P2,
RPS16P7, RPS17, RPS17P6, RPS18, RPS19, RPS19BP1, RPS2, RPS20, RPS20P28, RPS21, RPS21-DT, RPS23, RPS24, RPS25, RPS25P7, RPS26, RPS26P23, RPS26P48, RPS27, RPS27A, RPS27AP12, RPS27L, RPS27P1, RPS27P5, RPS29,
RPS2P18, RPS2P31, RPS2P45, RPS2P46, RPS2P57, RPS3A, RPS4X, RPS4XP10, RPS4XP16, RPS4XP18, RPS5, RPS5P5, RPS6, RPS6KA1, RPS6KA2, RPS6KA2-IT1, RPS6KA3, RPS6KA5, RPS6KB1, RPS6KB2, RPS6KC1, RPS7, RPS8, RPS8P6, RPS9,
RPSA, RPSAP31, RPTOR, RPUSD1, RPUSD3, RRAD, RRAGA, RRAGC, RRAGC-DT, RRAGD, RRAS, RRAS2, RRBP1, RREB1, RRM1, RRM2, RRM2B, RRM2P2, RRN3, RRN3P1, RRP1, RRP12, RRP15, RRP1B, RRP36,
RRP8, RRP9, RRS1, RRS1-DT, RSAD1, RSAD2, RSBN1, RSBN1L, RSF1, RSL1D1, RSL24D1, RSPH1, RSPH1-DT, RSPH14, RSPH3, RSPH4A, RSPH9, RSPO2, RSPO3, RSRC1, RSRC2, RSRP1, RSU1, RTBDN, RTBDN-AS1,
RTCA, RTCB, RTEL1, RTEL1-TNFRSF6B, RTL10, RTL3, RTL6, RTL8A, RTN1, RTN3, RTN4, RTN4IP1, RTN4R, RTN4RL1, RTN4RL2, RTP1, RTP3, RTRAF, RTTN, RUBCN, RUBCNL, RUFY1, RUFY2, RUFY3, RUFY4,
RUNDC1, RUNDC3A, RUNDC3B, RUNX1T1, RUNX2, RUNX3, RUSC1, RUSC1-AS1, RUSC2, RUVBL1, RUVBL2, RWDD2B, RWDD3, RWDD3-DT, RWDD4, RXFP3, RXRB, RXRG, RXYLT1, RYK, RYR2, RYR3, RYR3-DT, S100A10, S100A11,
S100A13, S100A16, S100A2, S100A6, S1PR1, S1PR2, S1PR4, S1PR5, SAA1, SAAL1, SAC3D1, SACK1A, SACK1D, SACK1F, SACK1H, SACM1L, SAE1, SAFB, SAFB2, SALL2, SALL3, SALL4P5, SAMD10, SAMD11, SAMD13,
SAMD14, SAMD3, SAMD4A, SAMD4B, SAMD5, SAMD9L, SAMHD1, SAMM50, SAMMSON, SAMTOR, SANBR, SAP130, SAP18, SAP30-DT, SAP30BP, SAP30L, SAPCD1, SAR1B, SARAF, SARM1, SARNP, SARS2, SART1, SART3, SASH1,
SASS6, SAT1, SAT1-DT, SAT2, SATB1, SATB2, SATB2-AS1, SAV1, SAXO1, SAXO2, SAXO4, SAXO5, SAXO6, SAYSD1, SBDS, SBDSP1, SBF1, SBF1P1, SBF2, SBF2-AS1, SBK1, SBNO2, SC5D, SCAANT1, SCAF1,
SCAF11, SCAF4, SCAF8, SCAI, SCAMP1, SCAMP1-AS1, SCAMP2, SCAMP3, SCAMP4, SCAMP5, SCAND1, SCAND3, SCAND3-AS1, SCAP, SCAPER, SCARA3, SCARB2, SCARNA13, SCARNA16, SCARNA2, SCART1, SCAT2, SCCPDH, SCFD1, SCFD2,
SCG2, SCG3, SCG5, SCGB1A1, SCGB2A1, SCGB3A1, SCGN, SCHIP1, SCIN, SCLT1, SCLY, SCMH1, SCMH1-DT, SCML2, SCN1A, SCN1B, SCN3A, SCN4A, SCN4B, SCN5A, SCN7A, SCN8A, SCN9A, SCNN1A, SCNN1B,
SCNN1D, SCNN1G, SCO2, SCOC, SCPEP1, SCRIB, SCRN2, SCRN3, SCT, SCTR-AS1, SCUBE1, SCUBE1-AS1, SCUBE1-AS2, SCUBE2, SCUBE3, SCYL1, SCYL2, SCYL3, SDAD1, SDAD1P1, SDC1, SDC2, SDC3, SDC4, SDCBP,
SDCBP2P1, SDCCAG8, SDE2, SDF2, SDF2L1, SDF4, SDHA, SDHAF1, SDHAF2, SDHAF3, SDHAF4, SDHAP1, SDHAP2, SDHB, SDHC, SDHD, SDK2, SDR16C5, SDR39U1, SDR42E1P5, SDS, SDSL, SEC11A, SEC11C, SEC13,
SEC14L1, SEC14L2, SEC14L5, SEC16A, SEC22A, SEC22B, SEC22C, SEC23A, SEC23B, SEC23IP, SEC24A, SEC24B, SEC24B-AS1, SEC24C, SEC24D, SEC31A, SEC31B, SEC61A1, SEC61B, SEC61G, SEC61G-DT, SEC62, SEC63, SECISBP2, SECISBP2L,
SEH1L, SEL1L2, SEL1L3, SELENBP1, SELENOF, SELENOH, SELENOI, SELENOK, SELENOM, SELENOO, SELENOOLP, SELENOP, SELENOS, SELENOT, SELENOV, SELL, SELPLG, SEM1, SEMA3B, SEMA3C, SEMA3D, SEMA3F, SEMA3G, SEMA4A, SEMA4B,
SEMA4C, SEMA4D, SEMA4F, SEMA4G, SEMA5A, SEMA5B, SEMA6A, SEMA6C, SEMA6D, SEMA6D-AS2, SEMA7A, SENP1, SENP2, SENP3, SENP5, SENP6, SENP8, SEPHS1, SEPSECS, SEPTIN1, SEPTIN10, SEPTIN11, SEPTIN2, SEPTIN4, SEPTIN5,
SEPTIN7, SEPTIN7-DT, SEPTIN7P13, SEPTIN7P2, SEPTIN7P6, SEPTIN8, SEPTIN9, SEPTIN9-DT, SERAC1, SERBP1, SERF2, SERGEF, SERHL, SERHL2, SERINC3, SERINC4, SERINC5, SERP1, SERPINA13P, SERPINA7, SERPINB1, SERPINB6, SERPINB8, SERPIND1, SERPINE1,
SERPINF1, SERPINH1, SERPINI1, SERTAD1, SERTAD2, SERTM2, SESN1, SESN3, SESTD1, SET, SETBP1, SETD1A, SETD1B, SETD2, SETD3, SETD4, SETD5, SETD6, SETD9, SETDB1, SETDB2, SETMAR, SETSIP, SETX, SEZ6,
SEZ6L, SEZ6L2, SF1, SF3A1, SF3A3, SF3B1, SF3B2, SF3B3, SF3B4, SF3B5, SF3B6, SFI1, SFMBT1, SFMBT2, SFPQ, SFR1, SFRP2, SFRP4, SFT2D1, SFT2D2, SFT2D3, SFTA3, SFTPB, SFTPC, SFXN1,
SFXN2, SFXN3, SFXN5, SGCA, SGCB, SGCD, SGCZ, SGF29, SGIP1, SGK1, SGK3, SGMS1, SGO1, SGO2, SGPL1, SGPP1, SGSH, SGSM1, SGSM2, SGSM3, SGTB, SH2B1, SH2B2, SH2D2A, SH2D3A,
SH2D3C, SH2D4B, SH2D6, SH2D7, SH3BGRL2, SH3BP1, SH3BP2, SH3BP4, SH3BP5, SH3BP5L, SH3GL2, SH3GLB1, SH3GLB2, SH3KBP1, SH3PXD2A, SH3RF1, SH3RF2, SH3RF3, SH3TC2, SH3TC2-DT, SH3YL1, SHANK1, SHARPIN, SHB, SHBG,
SHC2, SHC4, SHCBP1L, SHD, SHF, SHFL, SHISA5, SHISA7, SHISA8, SHISA9, SHISAL2B, SHKBP1, SHLD1, SHLD2, SHLD3, SHMT2, SHOC2, SHOX2, SHPK, SHROOM1, SHROOM3, SIAH1, SIAH2, SIDT2, SIGIRR,
SIGLEC12, SIGLEC17P, SIGLEC6, SIGLEC8, SIGLECL1, SIGMAR1, SIK3, SIKE1, SIL1, SIM2, SIN3A, SIN3B, SINHCAF, SIPA1, SIPA1L1, SIPA1L2, SIPA1L3, SIRAL2, SIRLNT, SIRT1, SIRT2, SIRT3, SIRT5, SIRT6, SIRT7,
SIX3, SIX3-AS1, SIX4, SIX5, SKA1, SKA2, SKA3, SKAP2, SKI, SKIC2, SKIC3, SKIC8, SKIDA1, SKIL, SKOR1, SKOR2, SKP1, SLAIN1, SLAIN2, SLAMF8, SLC10A2, SLC10A7, SLC11A2, SLC12A1, SLC12A2,
SLC12A2-DT, SLC12A4, SLC12A5, SLC12A5-AS1, SLC12A7, SLC12A8, SLC12A9, SLC12A9-AS1, SLC13A2, SLC13A3, SLC13A4, SLC13A5, SLC14A1, SLC14A2, SLC15A4, SLC16A1, SLC16A10, SLC16A13, SLC16A14P1, SLC16A2, SLC16A3, SLC16A7, SLC17A3, SLC17A7, SLC17A8,
SLC18A1, SLC18A2-AS1, SLC18B1, SLC19A1, SLC19A2, SLC1A1, SLC1A2-AS1, SLC1A3, SLC1A3-AS1, SLC1A4, SLC1A5, SLC1A6, SLC1A7, SLC20A1, SLC20A2, SLC22A14, SLC22A15, SLC22A17, SLC22A23, SLC22A3, SLC22A4, SLC22A5, SLC22A6, SLC22A8, SLC23A1,
SLC24A1, SLC24A3, SLC24A4, SLC25A1, SLC25A10, SLC25A12, SLC25A13, SLC25A14, SLC25A16, SLC25A17, SLC25A19, SLC25A21, SLC25A22, SLC25A23, SLC25A24, SLC25A25, SLC25A27, SLC25A28, SLC25A29, SLC25A32, SLC25A33, SLC25A35, SLC25A36, SLC25A37, SLC25A38,
SLC25A39, SLC25A39P2, SLC25A3P1, SLC25A4, SLC25A40, SLC25A43, SLC25A44, SLC25A45, SLC25A46, SLC25A5, SLC25A5-AS1, SLC25A51, SLC25A6, SLC25A6P1, SLC26A1, SLC26A11, SLC26A2, SLC26A5, SLC26A6, SLC27A1, SLC27A2, SLC27A4, SLC27A5, SLC27A6, SLC28A2-AS1,
SLC29A1, SLC29A4, SLC2A1, SLC2A1-DT, SLC2A11, SLC2A13, SLC2A2, SLC2A3, SLC2A4, SLC2A4RG, SLC2A6, SLC2A8, SLC2A9, SLC30A1, SLC30A10, SLC30A3, SLC30A4, SLC30A5, SLC30A6, SLC30A6-DT, SLC30A7, SLC30A9, SLC31A1, SLC33A1, SLC34A1,
SLC35A1, SLC35A2, SLC35A3, SLC35A4, SLC35A5, SLC35B1, SLC35B2, SLC35B3, SLC35B4, SLC35D1, SLC35D2, SLC35D3, SLC35D4, SLC35E1, SLC35E4, SLC35F2, SLC35F3, SLC35F5, SLC35G1, SLC35G2, SLC35G6, SLC36A1, SLC36A3, SLC36A4, SLC37A1,
SLC37A2, SLC37A3, SLC37A4, SLC38A1, SLC38A10, SLC38A12, SLC38A2, SLC38A3, SLC38A4-AS1, SLC38A5, SLC38A6, SLC38A7, SLC38A8, SLC38A9, SLC39A1, SLC39A11, SLC39A13, SLC39A14, SLC39A2, SLC39A3, SLC39A4, SLC39A5, SLC39A6, SLC39A7, SLC39A8,
SLC3A2, SLC41A1, SLC41A2, SLC43A2, SLC43A3, SLC44A2, SLC44A3-AS1, SLC44A4, SLC45A1, SLC45A2, SLC45A4, SLC46A1, SLC46A2, SLC46A3, SLC47A1, SLC47A2, SLC48A1, SLC49A3, SLC4A1, SLC4A11, SLC4A1AP, SLC4A2, SLC4A3, SLC4A5, SLC4A7,
SLC4A8, SLC4A8-AS1, SLC4A9, SLC50A1, SLC52A2, SLC52A3, SLC5A11, SLC5A4-AS1, SLC5A6, SLC5A9, SLC60A1, SLC60A2, SLC60A2-DT, SLC66A1, SLC66A1LP, SLC66A2, SLC66A2P1, SLC66A3, SLC67A1, SLC68A2P, SLC6A12, SLC6A13, SLC6A15, SLC6A16, SLC6A18,
SLC6A20, SLC6A3, SLC6A4, SLC6A5, SLC6A6, SLC6A8, SLC6A9, SLC71A3P, SLC75A1, SLC7A10, SLC7A2-IT1, SLC7A5, SLC7A5P1, SLC7A6, SLC7A6OS, SLC7A7, SLC7A8, SLC8A2, SLC8B1, SLC9A1, SLC9A2, SLC9A3, SLC9A3-OT1, SLC9A4, SLC9A5,
SLC9A7, SLC9A8, SLC9A9, SLC9B1, SLC9B2, SLC9D1, SLCO1A2, SLCO2A1, SLCO3A1, SLF1, SLF2, SLFN11, SLFN12, SLFN12L, SLFNL1, SLIRP-OT1, SLIT1, SLIT2, SLIT3, SLITRK2, SLTM, SLX9, SMAD1, SMAD1-AS2, SMAD2

Factor: ZNF263 (zinc finger protein 263)
